Organism: Homo sapiens
Source: miEAA, miRPathDB GO Biological process mature

microRNAs (6):
hsa-miR-146a-5p, hsa-miR-23a-3p, hsa-miR-23b-3p, hsa-miR-27b-3p, hsa-miR-363-3p, hsa-miR-9-5p

microRNA set: regulation of pro-B cell differentiation
